Gene list: Congenital Heart Defects
Species: Homo sapiens
Database: Enrichr library DisGeNET
Set type: genes associated with a disease
Resource: https://www.disgenet.org

Genes (276):
AAGAB, ABCB1, ABCC8, ABL1, ACE, ACP1, ACTA2, ACTC1, ACVR1, ADAP2, AFF4, AHR, AIRE, ALDH1A3, ALDH2, ALG9, ANKRD1, APLNR, APOE, ARHGAP31, ARID1A, ARID1B, ARID2, ARSD, ASXL1,
ATP2A2, ATP2B2, B3GAT3, BANF1, BTF3P11, CACNA1C, CAPN3, CAV3, CBFB, CBS, CCNH, CD96, CDK13, CELF2, CHD7, CHRM3, CHST3, CITED2, COL6A1, COL6A2, CREBBP, CRIM1, CRIPTO, CRKL, CST3,
DEAF1, DES, DGCR, DGCR2, DHODH, DMPK, DNAH8, DNMT1, DNMT3A, DNMT3B, DNTT, DSCAM, DSP, DYNC2H1, DYNC2I1, DYNC2I2, DYRK1A, DYSF, ECE1, EDN1, EDNRA, EGFR, EIF2AK3, ELN, EMD,
ENG, ENO1, ESCO2, EYA1, F3, FABP3, FAM3B, FANCA, FANCB, FANCC, FANCD2, FANCE, FBLN7, FGF10, FGF20, FGFR1, FGFR2, FKRP, FLII, FOLR1, FOXC1, FOXH1, FOXP1, FPR1, FRA16E,
FRAS1, FREM2, FSD1, FSD1L, FUZ, G6PC3, GATA4, GATA6, GCK, GDF1, GJA1, GJA5, GNA11, GNAQ, GNG5, GP1BB, GREB1L, GRIP1, GTF2H3, HAND1, HAND2, HEY2, HIF1A, HOXA1, HOXA3,
HPGDS, HTC2, HYLS1, IFNAR1, IFT80, INS, IQSEC2, IRF8, IRX5, ITGA8, JAG1, JARID2, KCNJ11, KCNJ6, KCNQ1, KIF7, KLF4, KLHL7, KRAS, LMBR1, LMNA, LOXL2, LRRC59, MAML3, MAPK3,
MED12, MED13, MED13L, MEF2C, MEGF8, MEIS1, MESP1, MGRN1, MID1, MIR155, MIR320A, MKKS, MRPS22, MSX1, MTHFD1, MTHFR, MTR, MTRR, MYH6, MYH7, NCOA6, NF1, NFATC1, NHS, NIPBL,
NKX2-5, NNMT, NODAL, NOS3, NOTCH1, NPHP4, NPPA, NPPB, NR2F2, NTRK3, ODAD1, ODAD3, OFD1, OPA1, PDX1, PEX2, PEX5, PHC1, PIK3CA, PITX2, PKD1, PKD2, PLN, POU5F1, PRKAA1,
PRKAA2, PRKAB1, PRKAG2, PROX1, PTEN, PTPN11, PUF60, RAD51C, RAF1, RAI1, RARB, RB1, RCAN1, RECQL4, REN, RET, RIT1, RXRA, RYR2, SALL4, SAP130, SAR1B, SCN5A, SEMA3D, SENP2,
SF3B4, SH3PXD2B, SIN3A, SLC29A3, SLC2A3, SLC6A4, SLN, SMAD2, SMARCA1, SMARCA4, SMARCB1, SMARCE1, SMN2, SOD1, SOX11, SOX12, SOX4, SOX7, SOX9, STAT3, STRA6, SYNE1, TAB2, TBC1D9, TBX1,
TBX20, TBX5, TEK, TFAM, TGFB2, TGFBR1, TGFBR2, THAS, TMEM87B, TNF, TNFRSF11A, TNFRSF11B, TNFSF11, TPM1, TRPV1, TTN, TUBB, TWIST1, UFD1, VANGL1, VEGFA, WDR35, ZC3H12D, ZEB2, ZFPM2,
ZIC3
